Organism: Rattus norvegicus
Source: Gene Ontology annotations
Aspect: biological process
Evidence codes: ISO sequence orthology

Genes annotated directly (1):
- Akr1c3 (aldo-keto reductase family 1, member C3): acts upstream of or within, ISO

GO term: progesterone catabolic process
The chemical reactions and pathways resulting in the breakdown of progesterone, a steroid hormone produced in the ovary which prepares and maintains the uterus for pregnancy. Also found in plants.
Identifier: GO:0006709
Synonyms: progesterone breakdown; progesterone catabolism; progesterone degradation
Parent terms: is a C21-steroid hormone catabolic process; is a ketone catabolic process; is a progesterone metabolic process; is a olefinic compound catabolic process
